NEO1 (Saccharomyces cerevisiae): relations recorded in curated interaction databases

NEO1 interacts with CCR4 (BioGRID) [PMID 29158339]; LSM1 (IntAct/BioGRID) [PMID 10900456]; LSM2 (IntAct/BioGRID) [PMID 10900456]; LSM5 (IntAct/BioGRID) [PMID 10900456]; MON2 (BioGRID) [PMID 15314152]; SEC13 (BioGRID) [PMID 23904270]; SSA2 (IntAct) [PMID 16429126].
NEO1 is in a complex with ARL1 (IntAct) [PMID 14681455, 20477991]; MON2 (IntAct) [PMID 14681455, 20477991].